Organism: Homo sapiens
Source: Harmonizome dataset HPO Gene-Disease Associations
Set type: phenotype
Association: gene-phenotype associations by mapping disease genes to disease phenotypes
Measurement: association by data aggregation

Genes (24):
SLC25A1, B3GALNT2, ABAT, SLC25A12, SPEG, POMT1, DPM2, GCH1, BMP4, TBC1D24, MTM1, UBA1, VTI1A, ZDHHC15, MPLKIP, FKRP, B3GNT1, POMT2, LARGE1, POMGNT1, IBA57, LMNA, RMND1, PNPT1

Set: severe muscular hypotonia
A severe degree of muscular hypotonia characterized by markedly reduced muscle tone. (Human Phenotype Ontology, HP_0006829)
Link: http://compbio.charite.de/hpoweb/showterm?id=HP:0006829
